Set: pnuts
Species: Homo sapiens
Database: Harmonizome dataset GeneRIF Biological Term Annotations
Set type: biological term
Association: gene-biological term associations from literature-supported statements describing functions of genes
Measurement: association by literature curation

Genes (11):
- MIR34A (microRNA 34a)
- PTEN (phosphatase and tensin homolog)
- PPP1CC (protein phosphatase 1 catalytic subunit gamma)
- MIR383 (microRNA 383)
- TOX4 (TOX high mobility group box family member 4)
- PPP1CB (protein phosphatase 1 catalytic subunit beta)
- PPP1CA (protein phosphatase 1 catalytic subunit alpha)
- RB1 (RB transcriptional corepressor 1)
- PPP1R10 (protein phosphatase 1 regulatory subunit 10)
- CHRM1 (cholinergic receptor muscarinic 1)
- WDR82 (WD repeat domain 82)
